Phenotype: Rimmed vacuoles
Organism: Homo sapiens
Source: Human Phenotype Ontology gene annotations
Presence of abnormal vacuoles (membrane-bound organelles) in the sarcolemma. On histological staining with hematoxylin and eosin, rimmed vacuoles are popcorn-like clear vacuoles with a densely blue rim. The vacuoles are often associated with cytoplasmic and occasionally intranuclear eosinophilic inclusions.
Identifier: HP:0003805
Synonyms: Rimmed vacuoles on biopsy
Parent terms: is a Abnormal muscle fiber morphology

Genes with this phenotype in their diseases (49):
- FHL1 (four and a half LIM domains 1): reducing body myopathy 1B (OMIM:300718, 1/1); X-linked myopathy with postural muscle atrophy (OMIM:300696); X-linked Emery-Dreifuss muscular dystrophy (ORPHA:98863, frequent)
- DPM3 (dolichyl-phosphate mannosyltransferase subunit 3, regulatory): DPM3-congenital disorder of glycosylation (OMIM:612937, 1/1); DPM3-CDG (ORPHA:263494, frequent)
- VCP (valosin containing protein): inclusion body myopathy with Paget disease of bone and frontotemporal dementia type 1 (OMIM:167320, 1/1); Inclusion body myopathy with Paget disease of bone and frontotemporal dementia (ORPHA:52430, very frequent); Adult-onset distal myopathy due to VCP mutation (ORPHA:329478, frequent)
- MYH7 (myosin heavy chain 7): Laing distal myopathy (ORPHA:59135); MYH7-related skeletal myopathy (OMIM:160500)
- SQSTM1 (sequestosome 1): distal myopathy with rimmed vacuoles (OMIM:617158); Distal myopathy, Welander type (ORPHA:603, frequent)
- MAP3K20 (mitogen-activated protein kinase kinase kinase 20): myopathy, centronuclear, 6, with fiber-type disproportion (OMIM:617760, 2/4)
- COL12A1 (collagen type XII alpha 1 chain): Bethlem muscular dystrophy (ORPHA:610, occasional)
- PLIN4 (perilipin 4): vacuolar Neuromyopathy (OMIM:601846)
- HNRNPA1 (heterogeneous nuclear ribonucleoprotein A1): HNRNPA1-related adult-onset distal myopathy (ORPHA:399086, frequent); Inclusion body myopathy with Paget disease of bone and frontotemporal dementia (ORPHA:52430, very frequent); inclusion body myopathy with early-onset Paget disease with or without frontotemporal dementia 3 (OMIM:615424, 2/3); 2 more
- NOTCH2NLC (notch 2 N-terminal like C): oculopharyngodistal myopathy 3 (OMIM:619473, 7/7)
- SIL1 (SIL1 nucleotide exchange factor): Marinesco-Sjogren syndrome (OMIM:248800)
- RILPL1 (Rab interacting lysosomal protein like 1): oculopharyngodistal myopathy 4 (OMIM:619790, 10/10)
- TNPO3 (transportin 3): autosomal dominant limb-girdle muscular dystrophy type 1F (OMIM:608423)
- COL6A1 (collagen type VI alpha 1 chain): Bethlem muscular dystrophy (ORPHA:610, occasional)
- TUBA4A (tubulin alpha 4a): congenital myopathy 26 (OMIM:621225, 2/2)
- DYSF (dysferlin): Distal myopathy with anterior tibial onset (ORPHA:178400)
- PABPN1 (poly(A) binding protein nuclear 1): Oculopharyngeal muscular dystrophy (ORPHA:270, very frequent)
- SMN1 (survival of motor neuron 1, telomeric): spinal muscular atrophy, type IV (OMIM:271150, 1/1)
- SMPX (small muscle protein X-linked): myopathy, distal, 7, adult-onset, X-linked (OMIM:301075, 5/7)
- TTN (titin): myopathy, myofibrillar, 9, with early respiratory failure (OMIM:603689); tibial muscular dystrophy (OMIM:600334); Hereditary myopathy with early respiratory failure (ORPHA:178464, frequent); 1 more
- MATR3 (matrin 3): amyotrophic lateral sclerosis type 21 (OMIM:606070, 5/6); Vocal cord and pharyngeal distal myopathy (ORPHA:600, frequent)
- COL6A3 (collagen type VI alpha 3 chain): Bethlem muscular dystrophy (ORPHA:610, occasional)
- HSPB8 (heat shock protein family B (small) member 8): myopathy, myofibrillar, 13, with rimmed vacuoles (OMIM:621078, 6/6)
- ACTA1 (actin alpha 1, skeletal muscle): Zebra body myopathy (ORPHA:97240, very frequent)
- LMNA (lamin A/C): Autosomal recessive Emery-Dreifuss muscular dystrophy (ORPHA:98855, frequent); Autosomal dominant Emery-Dreifuss muscular dystrophy (ORPHA:98853, frequent)
- HNRNPA2B1 (heterogeneous nuclear ribonucleoprotein A2/B1): Inclusion body myopathy with Paget disease of bone and frontotemporal dementia (ORPHA:52430, very frequent); inclusion body myopathy with early-onset Paget disease with or without frontotemporal dementia 2 (OMIM:615422, 2/2)
- TIA1 (TIA1 cytotoxic granule associated RNA binding protein): distal myopathy, Welander type (OMIM:604454); Distal myopathy, Welander type (ORPHA:603, frequent)
- DNAJB6 (DnaJ heat shock protein family (Hsp40) member B6): autosomal dominant limb-girdle muscular dystrophy type 1D (DNAJB6) (OMIM:603511, 1/1); DNAJB6-related limb-girdle muscular dystrophy D1 (ORPHA:34516, occasional)
- SYNE2 (spectrin repeat containing nuclear envelope protein 2): Autosomal dominant Emery-Dreifuss muscular dystrophy (ORPHA:98853, frequent)
- EMD (emerin): X-linked Emery-Dreifuss muscular dystrophy (ORPHA:98863, frequent)
- HMGCS1 (3-hydroxy-3-methylglutaryl-CoA synthase 1): congenital myopathy 28 (OMIM:621433, 1/1)
- NEB (nebulin): nemaline myopathy 2 (OMIM:256030, 1/7)
- ABCD3 (ATP binding cassette subfamily D member 3): (OMIM:621446, 8/10)
- SYNE1 (spectrin repeat containing nuclear envelope protein 1): Autosomal dominant Emery-Dreifuss muscular dystrophy (ORPHA:98853, frequent)
- PNPLA2 (patatin like domain 2, triacylglycerol lipase): Primary triglyceride deposit cardiomyovasculopathy (ORPHA:565612, occasional); Neutral lipid storage disease with myopathy (ORPHA:98908, occasional)
- COL6A2 (collagen type VI alpha 2 chain): Bethlem muscular dystrophy (ORPHA:610, occasional)
- GIPC1 (GIPC PDZ domain containing family member 1): oculopharyngodistal myopathy 2 (OMIM:618940, 12/12)
- ACTN2 (actinin alpha 2): myopathy, distal, 6, adult-onset, autosomal dominant (OMIM:618655)
- HNRNPDL (heterogeneous nuclear ribonucleoprotein D like): autosomal dominant limb-girdle muscular dystrophy type 1G (OMIM:609115)
- TMEM43 (transmembrane protein 43): Autosomal dominant Emery-Dreifuss muscular dystrophy (ORPHA:98853, frequent)
- GGPS1 (geranylgeranyl diphosphate synthase 1): muscular dystrophy, congenital hearing loss, and ovarian insufficiency syndrome (OMIM:619518, 9/9)
- LRP12 (LDL receptor related protein 12): oculopharyngodistal myopathy 1 (OMIM:164310, 13/13); amyotrophic lateral sclerosis type 28 (OMIM:620452, 1/10)
- GNE (glucosamine (UDP-N-acetyl)-2-epimerase/N-acetylmannosamine kinase): GNE myopathy (OMIM:605820); GNE myopathy (ORPHA:602, very frequent)
- TCAP (titin-cap): autosomal recessive limb-girdle muscular dystrophy type 2G (OMIM:601954)
- ANXA11 (annexin A11): inclusion body myopathy and brain white matter abnormalities (OMIM:619733)
- ADSS1 (adenylosuccinate synthase 1): myopathy, distal, 5 (OMIM:617030, 3/4); Adenylosuccinate synthetase-like 1-related distal myopathy (ORPHA:482601, frequent)
- DES (desmin): neurogenic scapuloperoneal syndrome Kaeser type (OMIM:181400, 6/8)
- NEFH (neurofilament heavy chain): Charcot-Marie-Tooth disease axonal type 2CC (OMIM:616924)
- CHCHD10 (coiled-coil-helix-coiled-coil-helix domain containing 10): Lower motor neuron syndrome with late-adult onset (ORPHA:276435, occasional)

Genes in whose patients this phenotype was looked for and not seen (2):
- BAG3 (BAG cochaperone 3): autosomal dominant distal hereditary motor neuronopathy 15 (OMIM:621094, 0/3)
- MEGF10 (multiple EGF like domains 10): congenital myopathy 10B (OMIM:620249, 0/3)
